Therapeutic Target Database, literature-reported target

Drugs by highest clinical status
Investigative: PMID24900538C2c (inhibitor)

Function: Serine/threonine kinase which plays an important role in the regulation of electrolyte homeostasis, cell signaling, survival and proliferation. Acts as an activator and inhibitor of sodium-coupled chloride cotransporters and potassium-coupled chloride cotransporters respectively. Phosphorylates WNK4. Regulates the phosphorylation of SLC12A1 and SLC12A2. Increases Ca(2+) influx mediated by TRPV5 and TRPV6 by enhancing their membrane expression level via a kinase-dependent pathway. Inhibits the activity of KCNJ1 by decreasing its expression at the cell membrane in a non-catalytic manner.
EC number: EC 2.7.11.1
Synonyms: Serine/threonine-protein kinase WNK3; Protein kinase with no lysine 3; Protein kinase lysine-deficient 3; KIAA1566
Gene: WNK3
Target: WNK lysine-deficient protein kinase 3 (WNK3)
